Organism: Homo sapiens
Source: TransmiR v3, ChIP-seq

Level 1: binding at a predicted promoter (4):
- hsa-mir-12136
- hsa-mir-3978
- hsa-mir-4773-2
- hsa-mir-652

Level 2: binding at a promoter supported by high-throughput data (1):
hsa-mir-6846

Transcription factor: SHOX2 (SHOX homeobox 2)
